Organism: Arabidopsis thaliana
Source: Gene Ontology annotations
Aspect: biological process
Evidence codes: IBA biological aspect of ancestor; IDA direct assay; IEA electronic annotation; IGI genetic interaction; IMP mutant phenotype

Genes annotated directly (70):
- 5PTase12 (Endonuclease/exonuclease/phosphatase family protein): involved in, IGI with 5PTASE13 PMID:22573619
- 5PTASE13 (Endonuclease/exonuclease/phosphatase family protein): involved in, IGI with 5PTase12 PMID:22573619
- ACAT2 (acetoacetyl-CoA thiolase 2): acts upstream of or within, IMP PMID:22332816
- ADF5 (actin depolymerizing factor 5): acts upstream of or within, IMP PMID:28606871
- ANN5 (annexin 5): acts upstream of or within, IMP PMID:25019283
- APY1 (apyrase 1): acts upstream of or within, IGI with APY2 PMID:12692323 | involved in, IEA
- APY2 (apyrase 2): acts upstream of or within, IGI with APY1 PMID:12692323 | involved in, IEA
- AT1G02410 (cytochrome c oxidase assembly protein CtaG / Cox11 family): acts upstream of or within, IMP PMID:26734017
- AT1G03920 (Protein kinase family protein): acts upstream of or within, IGI with AT1G03920, AT2G19400, AT2G20470 PMID:33215783
- AT1G04880 (HMG (high mobility group) box protein with ARID/BRIGHT DNA-binding domain-containing protein): acts upstream of or within, IMP PMID:24923357
- AT1G29760 (Putative adipose-regulatory protein (Seipin)): acts upstream of or within, IGI with AT2G34380, AT5G16460 PMID:29203558
- AT1G34350 (Tmem18): acts upstream of or within, IMP PMID:26699939
- AT1G47610 (Transducin/WD40 repeat-like superfamily protein): involved in, IBA
- AT2G17010 (Mechanosensitive ion channel family protein): acts upstream of or within, IMP PMID:26494758
- AT2G19400 (AGC (cAMP-dependent, cGMP-dependent and protein kinase C) kinase family protein): acts upstream of or within, IGI with AT1G03920, AT2G19400, AT2G20470 PMID:33215783
- AT2G20470 (AGC (cAMP-dependent, cGMP-dependent and protein kinase C) kinase family protein): acts upstream of or within, IGI with AT1G03920, AT2G19400, AT2G20470 PMID:33215783
- AT2G26490 (Transducin/WD40 repeat-like superfamily protein): acts upstream of or within, IDA PMID:27468890 | involved in, IBA
- AT2G34380 (Putative adipose-regulatory protein (Seipin)): acts upstream of or within, IGI with AT1G29760, AT5G16460 PMID:29203558
- AT2G41930 (Protein kinase superfamily protein): acts upstream of or within, IMP PMID:15342534
- AT2G47050 (Plant invertase/pectin methylesterase inhibitor superfamily protein): acts upstream of or within, IMP PMID:32816352
- AT3G23860 (GTP-binding protein-like protein): acts upstream of or within, IMP PMID:28635622
- AT3G48820 (Glycosyltransferase family 29 (sialyltransferase) family protein): involved in, IMP PMID:24825296; IBA; IEA
- AT3G54150 (S-adenosyl-L-methionine-dependent methyltransferases superfamily protein): acts upstream of or within, IMP PMID:24697753
- AT4G35540 (POLLEN-EXPRESSED TRANSCRIPTION FACTOR 2): acts upstream of or within, IMP PMID:23713077
- AT5G07410 (Pectin lyase-like superfamily protein): acts upstream of or within, IMP PMID:25524442
- AT5G16460 (Putative adipose-regulatory protein (Seipin)): acts upstream of or within, IGI with AT1G29760, AT2G34380 PMID:29203558
- AT5G36260 (Eukaryotic aspartyl protease family protein): involved in, IMP PMID:27872247
- ATG6 (AUTOPHAGY 6): acts upstream of or within, IMP PMID:18227644
- CALS5 (callose synthase 5): acts upstream of or within, IMP PMID:20039178
- CAM2 (calmodulin 2): acts upstream of or within, IMP PMID:20683641
- CDC48 (cell division cycle 48): acts upstream of or within, IMP PMID:18660433
- CDI (Nucleotide-diphospho-sugar transferases superfamily protein): acts upstream of or within, IMP PMID:22569258 | involved in, IBA
- CSLD1 (cellulose synthase-like D1): acts upstream of or within, IMP PMID:18768911
- CSLD4 (cellulose synthase like D4): acts upstream of or within, IMP PMID:18768911
- EIF2 (eukaryotic translation initiation factor 2): acts upstream of or within, IMP PMID:20444226
- FIM5 (fimbrin-like protein 2): acts upstream of or within, IMP PMID:21098731
- GCD1 (ribosomal protein L20): involved in, IBA
- GNL2 (GNOM-like 2): acts upstream of or within, IMP PMID:19686373
- GSL10 (glucan synthase-like 10): acts upstream of or within, IMP PMID:20039178
- IPK2a (inositol polyphosphate kinase 2 alpha): acts upstream of or within, IMP PMID:15618435
- LARP6c (RNA-binding protein): acts upstream of or within, IMP PMID:34124761
- MGP2 (MALE GAMETOPHYTE DEFECTIVE 2): acts upstream of or within, IMP PMID:20738727 | involved in, IEA; IBA
- MS1 (RING/FYVE/PHD zinc finger superfamily protein): acts upstream of or within, IMP PMID:12461128 | involved in, IBA
- NPG1 (tetratricopeptide repeat (TPR)-containing protein): involved in, IMP PMID:12928497; IMP PMID:34010411; IBA
- PAP15 (purple acid phosphatase 15): acts upstream of or within, IMP PMID:19633233
- PDR2 (phosphate deficiency response 2): acts upstream of or within, IMP PMID:16291648
- PIP5K4 (phosphatidyl inositol monophosphate 5 kinase 4): acts upstream of or within, IGI with PIP5K5 PMID:19060112 | involved in, IEA
- PIP5K5 (phosphatidylinositol- 4-phosphate 5-kinase 5): acts upstream of or within, IGI with PIP5K4 PMID:19060112 | involved in, IEA
- PLA2-BETA (phospholipase A2-beta): involved in, IDA PMID:21278126; IBA
- PLA2-DELTA (Phospholipase A2 family protein): involved in, IDA PMID:21278126; IBA
- PLA2-GAMMA (Phospholipase A2 family protein): involved in, IDA PMID:21278126; IBA
- PRK2A (Leucine-rich repeat protein kinase family protein): acts upstream of or within, IMP PMID:23024212
- REN1 (Rho GTPase activation protein (RhoGAP) with PH domain-containing protein): acts upstream of or within, IMP PMID:19108776
- REP (Rab escort protein): acts upstream of or within, IMP PMID:34592024
- RPK2 (receptor-like protein kinase 2): involved in, IMP PMID:17419837
- SAP130a (Cleavage and polyadenylation specificity factor (CPSF) A subunit protein): acts upstream of or within, IMP PMID:21680607 | involved in, IMP PMID:21680607; IEA
- SAP130b (Cleavage and polyadenylation specificity factor (CPSF) A subunit protein): acts upstream of or within, IMP PMID:21680607 | involved in, IMP PMID:21680607; IEA
- SEC15A (exocyst complex component sec15A): acts upstream of or within, IMP PMID:18492870 | involved in, IEA
- SEC15B (exocyst complex component sec15B): acts upstream of or within, IMP PMID:18492870 | involved in, IEA
- SETH1 (phosphatidylinositolglycan synthase family protein): acts upstream of or within, IMP PMID:14671020
- SETH2 (UDP-Glycosyltransferase superfamily protein): involved in, IMP PMID:14671020
- SETH6 (Phototropic-responsive NPH3 family protein): acts upstream of or within, IMP PMID:15342534
- SIP2;1 (small and basic intrinsic protein 2;1): acts upstream of or within, IMP PMID:30963359
- SPP: acts upstream of or within, IMP PMID:19168645
- SUC1 (sucrose-proton symporter 1): acts upstream of or within, IMP PMID:18359840
- VPS15 (protein kinase family protein / WD-40 repeat family protein): acts upstream of or within, IMP PMID:21833541 | involved in, IMP PMID:22361507
- VPS45 (vacuolar protein sorting 45): involved in, IMP PMID:19251905
- WRKY34 (WRKY DNA-binding protein 34): acts upstream of or within, IMP PMID:20643804
- XPO1A (exportin 1A): acts upstream of or within, IGI with XPO1B PMID:18791220 | involved in, IEA
- XPO1B (exportin 1B): acts upstream of or within, IGI with XPO1A PMID:18791220 | involved in, IEA

Shown not to apply (1):
- COBL10 (COBRA-like protein 10 precursor): involved in, IMP PMID:23384085

GO term: pollen germination
The physiological and developmental changes that occur in a heterosporous plant pollen grain, beginning with hydration and terminating with the emergence of the pollen tube through the aperture.
Identifier: GO:0009846
Parent terms: is a multicellular organismal process; part of pollination
